CLDN15 (Homo sapiens): relations recorded in MSigDB transcription factor motif sets

CLDN15 has its expression controlled by EBF2; HNF4A; JUN; LEF1; MAZ; MYOD1; NFE2; NFE2L2; NKX2-1; NR2F2; PITX2; PPARA; REPIN1; SP1; TCF3; TFAP4; VDR.